Organism: Homo sapiens
Source: DGIdb

Targets (7):
- GRIN1 (glutamate ionotropic receptor NMDA type subunit 1): TdgClinicalTrial
- GRIN2A (glutamate ionotropic receptor NMDA type subunit 2A): TdgClinicalTrial
- GRIN2B (glutamate ionotropic receptor NMDA type subunit 2B): TdgClinicalTrial
- GRIN2C (glutamate ionotropic receptor NMDA type subunit 2C): TdgClinicalTrial
- GRIN2D (glutamate ionotropic receptor NMDA type subunit 2D): TdgClinicalTrial
- GRIN3A (glutamate ionotropic receptor NMDA type subunit 3A): TdgClinicalTrial
- GRIN3B (glutamate ionotropic receptor NMDA type subunit 3B): TdgClinicalTrial

Compound: ESKETAMINE HYDROCHLORIDE
